Organism: Homo sapiens
Source: Harmonizome dataset COMPARTMENTS Text-mining Protein Localization Evidence Scores
Set type: cellular component
Association: protein-cellular component associations from automated text-mining of biomedical literature
Measurement: association by text-mining

Genes (88):
EIF4E, EIF4G1, EIF4EBP1, EIF4E2, PDCD4, PABPC1, NCBP2, MTOR, ALG9, EIF1, DDX19B, DDX24, MKNK1, UPF1, EIF4A3, CTIF, IMPA2, UPF2, RALY, PHLPP2, METAP2, EIF2S1, EIF4B, MIF4GD, AKT1,
PHLPP1, PAIP2, BMAL1, EIF3CL, EIF4A1, EIF3K, PPM1G, NGDN, EIF3C, RPS25, EIF3F, GNAZ, RBM14, EIF2AK4, RBM4, SLC6A3, METAP1, PIM1, ABCE1, RPS6, EIF5B, PIP4K2A, RPS6KB2, EIF2AK1, BMF,
PDX1, DRD3, CCL5, HNRNPD, CCND1, RPS6KB1, EIF2S2, ABHD14A, DAD1, HIP1R, PER3, DUSP6, KCNQ2, PKP1, TIMELESS, SYNJ1, GCH1, WFS1, GLI3, EIF4G2, G3BP1, CGB7, CGB5, EIF5, CGB3,
CGB8, SUMO1, DPYSL2, AGO1, VEGFA, RNASEL, STAU1, RPS6KA1, SNORA29, RGS4, SMAD5, CLOCK, UBE3A

Gene set: translation initiation complex
A ribonucleoprotein complex that contains a ribosome, mRNA, and initiator tRNA; the functional ribosome is at the AUG, with the methionyl/formyl-methionyl-tRNA positioned at the P site. (Gene Ontology, GO_0070992)
